Organism: Mus musculus
Source: Mouse Genome Informatics, Mammalian Phenotype annotations of single-gene genotypes

Genes whose perturbation gives this phenotype (3):
- Fcer1a (Fc receptor, IgE, high affinity I, alpha polypeptide): Fcer1a<tm1Knt>/Fcer1a<tm1Knt> PMID:9586641
- Plat (plasminogen activator, tissue): Plat<tm1Mlg>/Plat<tm1Mlg> PMID:8133887; Plat<tm1Mlg>/Plat<tm1Mlg> PMID:10961882
- Plau (plasminogen activator, urokinase): Plau<tm1Mlg>/Plau<tm1Mlg> PMID:10961882

Phenotype: reduced thrombolysis
reduced ability or inability to break up (lyse) blood clots that are restricting the blood flow
Identifier: MP:0003423
Parent terms: is a abnormal thrombolysis
